Organism: Homo sapiens
Source: ChEA3, Enrichr query co-occurrence library
Content: the 300 genes that most often appear with the factor in gene lists submitted for enrichment analysis

Co-occurring genes (298):
NCOA3, BHLHE40, CTDSP2, TRAF3, PRNP, HIF1A, MRPS7, DDIT4, EPRS1, EGR1, EIF5, ITM2C, POLR1G, DDR2, PXDN, FOS, SLC38A2, JUN, SLC7A5, HSP90AA1, ENO1, HSPA8, SRCAP, YWHAZ, MCL1,
KLF6, PTP4A1, HSPA5, CEBPB, CDKN1A, PSMA6, UBE2D3, BTG1, KPNA2, EFNA2, STAT1, UBC, AZIN1, MBNL1, TOB1, ATF3, MT2A, DDIT3, DNAJA1, GNPDA1, ATF4, FEM1C, MYC, LDHA, ACTN1,
SLC25A21, RND3, GAPDH, ANXA2, FTH1, HNRNPA2B1, EIF1, GADD45A, SLC38A1, TUBA1A, SLC3A2, SEC31A, RAP1B, ETF1, YBX1, LDLR, NFKBIA, HOOK2, HNRNPC, DUSP5, PTP4A2, KLF4, ACTB, SRSF3, SERPINB8,
VIM, MRPS12, ALDOA, TXNRD1, PIK3R1, TRIB1, MXI1, FN1, ANXA1, CKS2, POLR1B, TIPARP, DDX5, GTPBP4, JUND, MRPL41, TUBA1B, RAN, RNASE1, PSMA1, KLF10, LGALS1, TUBB2A, NFE2L2, AURKB,
HMGB1, IFRD1, EIF4A2, PMAIP1, DHX15, TXNIP, P4HB, NFIL3, TPM1, ERH, TMBIM6, DAZAP2, HSP90AB1, INSIG1, CANX, MYL12A, PSMD14, MAT2A, MTHFD2, MLF2, ARF4, BAZ1A, CELSR1, MATR3, RPS6,
DDX21, NFE2L1, TMED10, RPL5, PSMA4, RTN4, TUBA1C, ZFP36L2, H3-3B, CDK1, YPEL5, COLEC11, LMNA, EIF4G2, RRM2, DUSP12, MAPRE1, FOXJ3, FTL, JUNB, FOSL2, XBP1P1, WARS1, IER3, NFKB1,
SDCBP, PKM, EEF1A1, CD44, PPP1R15B, MELTF, MAP1LC3B, ITGB1, SLC20A1, PGK1, MAX, BZW1, SET, RNF11, RPLP0, DHX8, GARS1, MAPK6, CYRIB, CREM, PDPK1, HHAT, TOP1, MCM2, TCF12,
CDV3, CCT2, KPNB1, IARS1, GHITM, ETS2, LRIG1, STAT3, BTG2, YWHAB, NFIB, HMGB2, HERPUD1, HSPA9, SNRPB, PSMA7, NRAS, CLIC4, PITRM1, VEGFA, STAU1, GNAS, GTF2B, RNF4, PRKAR1A,
ERBIN, GDF15, CTNNB1, ARID5B, CSTB, MAFF, TFRC, RBM39, RPS3A, HSPB1, IQGAP1, FDFT1, ALCAM, HSPH1, PAPOLA, DDX17, LCOR, TBL1XR1, CSDE1, PKN1, CD164, RPS24, NDRG1, GATD3, CALM2,
GADD45B, DST, EIF2S2, AMD1, CD63, UBB, EIF4A1, YY1, HNRNPK, TAGLN2, B2M, RHOC, ERRFI1, SGK1, CALM1, CEMIP2, ZFAND5, TRIP12, RGS2, THBS1, ID1, SUB1, CSNK1A1, S100A11, ID3,
YWHAE, ACTR10, MAPK1IP1L, RPS14, RPL17, CTSB, HOOK1, RIOK3, UGCG, DDOST, PRC1, WSB1, KTN1, BRIP1, PPP1R15A, MMADHC, RPN2, AURKA, CCN1, CNBP, ZFP36, ETFA, DUSP6, HDGF, HIGD1A,
DPYSL2, TPT1, CFL1, SHOC2, NUCLEOLIN, POLE3, TMSB10, XPOT, OSER1, PLK2, SRP54, HNRNPU, EMP1, WEE1, RSL24D1, PLOD2, CHD1, KIF5B, STIP1, PTMA, HAT1, PRDX1, NR2F2

Transcription factor: ZNF410 (zinc finger protein 410)
